# thiosulfate transport

Organism: Mus musculus
Source: Gene Ontology annotations
Aspect: biological process
Evidence codes: IBA biological aspect of ancestor

The directed movement of thiosulfate into, out of or within a cell, or between cells, by means of some agent such as a transporter or pore.

Genes annotated directly (1):
- Slc25a10 (solute carrier family 25 (mitochondrial carrier, dicarboxylate transporter), member 10): involved in, IBA

Identifier: GO:0015709
Synonyms: thiosulphate transport
Parent terms: is a inorganic anion transport; is a sulfur compound transport
